Mesoplodon peruvianus: curated Gene Ontology annotations
Source: UniProt-GOA
Evidence codes: ISS sequence or structural similarity

mitochondrial inner membrane (cellular component, GO:0005743)
- MT-CYB (Cytochrome b): located in, ISS
